positive regulation of SREBP signaling pathway
Saccharomyces cerevisiae S288C, Gene Ontology annotations

Any process that activates or increases the frequency, rate or extent of the SREBP signaling pathway.

Identifier: GO:2000640
Synonyms: positive regulation of SREBP-mediated signaling pathway; positive regulation of SREBP-mediated signalling pathway
Parent terms: is a positive regulation of intracellular signal transduction; is a regulation of SREBP signaling pathway
Regulates: positively regulates SREBP signaling pathway
Aspect: biological process
Evidence codes: IBA biological aspect of ancestor

Genes annotated directly (1):
- ETT1 (Ett1p): involved in, IBA
